Set: Almond-shaped palpebral fissure
Species: Homo sapiens
Database: Enrichr library DisGeNET
Set type: genes associated with a disease
Resource: https://www.disgenet.org

Genes (35):
BRCA2 BRIP1 ERCC4 FANCA FANCB FANCC FANCD2 FANCE FANCF FANCG FANCI FANCL FANCM HERC2 MAD2L2 MAGEL2 MKRN3 MKRN3-AS1 NDN NPAP1 NSDHL PALB2 PWAR1 PWRN1 RAD51
RAD51C RFWD3 SLX4 SNHG14 SNORD115-1 SNORD116-1 SNRPN UBE2A UBE2T XRCC2
